Organism: Rattus norvegicus
Source: miEAA, miRBase Seed family mature

microRNAs (1):
rno-miR-295-5p

microRNA set: CUCAAAU
